Organism: Canis lupus familiaris
Source: Gene Ontology annotations
Aspect: biological process
Evidence codes: IDA direct assay

Genes annotated directly (1):
- PODXL (podocalyxin like): involved in, IDA PMID:15814834

Further genes annotated to more specific terms (25):
- A0A8I3RV69
- BCL10 (BCL10 immune signaling adaptor)
- BMP4 (bone morphogenetic protein 4)
- BMP7 (bone morphogenetic protein 7)
- CELSR1 (cadherin EGF LAG seven-pass G-type receptor 1)
- GATA3 (GATA binding protein 3)
- GDNF (glial cell derived neurotrophic factor)
- GREM1 (gremlin 1, DAN family BMP antagonist)
- GRHL3 (grainyhead like transcription factor 3)
- HES5 (hes family bHLH transcription factor 5)
- IRX3 (iroquois homeobox 3)
- LOC609612 (folate receptor alpha)
- LUZP1 (leucine zipper protein 1)
- MTHFD1L (methylenetetrahydrofolate dehydrogenase (NADP+ dependent) 1 like)
- NOG (noggin)
- OSR1 (odd-skipped related transcription factor 1)
- PAX8 (paired box 8)
- PHACTR4 (phosphatase and actin regulator 4)
- PRICKLE1 (prickle planar cell polarity protein 1)
- RALA (RAS like proto-oncogene A)
- SEMA4C (semaphorin 4C)
- SOX9 (SRY-box transcription factor 9)
- TGFB1 (transforming growth factor beta 1)
- TGFB2 (transforming growth factor beta 2)
- VASP (vasodilator stimulated phosphoprotein)

GO term: epithelial tube formation
The developmental process pertaining to the initial formation of an epithelial tube.
Identifier: GO:0072175
Parent terms: is a tube formation; part of epithelial tube morphogenesis
Child terms with annotated genes: embryonic epithelial tube formation (24); otic vesicle formation (1); metanephric tubule formation (2); nephric duct formation (2)
